Organism: Homo sapiens
Source: miEAA, miRTarBase mature

microRNAs (1):
- hsa-miR-616-3p

microRNA set: TFPI2
